dilated cardiomyopathy 1LL
Mus musculus, Alliance of Genome Resources disease annotations

A dilated cardiomyopathy that has material basis in heterozygous mutation in the PRDM16 gene on chromosome 1p36.

Identifier: DOID:0081157
Synonyms: CMD1LL; PRDM16-RELATED CONDITION; PRDM16-RELATED CONGENITAL HEART DISEASE
Parent terms: is a autosomal dominant disease; is a Dilated Cardiomyopathy with Left Ventricular Noncompaction
Evidence codes: IEA electronic annotation

Associated genes (1):
- Prdm16 (PR domain containing 16): implicated via orthology, IEA based on PRDM16 (Hsa)
